Tolvaptan
Homo sapiens, DSigDB

Evidence: PubChem bioassay activity

Targets (1):
- AR (androgen receptor): Potency 23.9145 uM; Ratio Potency (uM) 23.9145 uM
